GO term: P-type monovalent copper transporter activity
Species: Mus musculus
Database: Gene Ontology annotations
Description: Enables the transfer of a solute or solutes from one side of a membrane to the other according to the reaction: ATP + H2O + Cu+(in) = ADP + phosphate + Cu+(out).
Identifier: GO:0140581
Parent terms: is a copper ion transmembrane transporter activity; is a P-type ion transporter activity; is a ATPase-coupled monoatomic cation transmembrane transporter activity
Aspect: molecular function
Evidence codes: IBA biological aspect of ancestor; IDA direct assay; IEA electronic annotation; IMP mutant phenotype; ISO sequence orthology; ISS sequence or structural similarity

Genes annotated directly (2):
- Atp7b (ATPase, copper transporting, beta polypeptide): enables, IDA PMID:11237756; IMP PMID:11237756; IDA PMID:15634671; IMP PMID:16436657; 4 more
- Atp7a (ATPase, copper transporting, alpha polypeptide): enables, IDA PMID:15634671; IEA; ISS; IBA; 1 more
